RBM39 (Homo sapiens): relations recorded in curated interaction databases (part 1 of 2)

RBM39 interacts with AAR2 (BioGRID) [PMID 28515276]; AARS1 (BioGRID) [PMID 28302793]; ACAP2 (BioGRID) [PMID 28302793]; ACAT1 (BioGRID) [PMID 28302793]; ACIN1 (BioGRID) [PMID 16051665, 35271311]; ACLY (BioGRID) [PMID 28302793]; ACO2 (BioGRID) [PMID 28302793]; ACSL3 (BioGRID) [PMID 28302793]; ACTA2 (BioGRID) [PMID 28302793]; ACTB (BioGRID) [PMID 28302793]; ACTN1 (BioGRID) [PMID 28302793]; ACTN4 (BioGRID) [PMID 28302793]; ACTR1A (BioGRID) [PMID 28302793]; ACTR2 (BioGRID) [PMID 28302793]; ACTR3 (BioGRID) [PMID 28302793]; ADAR (BioGRID) [PMID 28302793, 35271311]; AHCY (BioGRID) [PMID 28302793]; AHSA1 (BioGRID) [PMID 26693507]; AICDA (BioGRID) [PMID 23277564]; AIFM1 (BioGRID) [PMID 28302793]; AK8 (IntAct/BioGRID) [PMID 25416956]; AKAP8 (BioGRID) [PMID 28302793]; AKAP8L (BioGRID) [PMID 28302793]; ALDH18A1 (BioGRID) [PMID 28302793]; ALDH6A1 (BioGRID) [PMID 28302793].
RBM39 interacts with ALDOA (BioGRID) [PMID 28302793]; ALYREF (BioGRID) [PMID 28302793, 35271311]; ANKHD1 (BioGRID) [PMID 28302793]; ANKRD55 (BioGRID) [PMID 31620119]; ANXA2 (BioGRID) [PMID 28302793]; AP3D1 (BioGRID) [PMID 28302793]; APOBEC3A (BioGRID) [PMID 28302793]; APOBEC3B (BioGRID) [PMID 28302793, 34004371]; APP (BioGRID) [PMID 21832049]; AQR (BioGRID) [PMID 28302793, 35271311]; ARCN1 (BioGRID) [PMID 28302793]; ARF1 (BioGRID) [PMID 28302793]; ARHGAP19 (BioGRID) [PMID 32203420]; ARHGAP20 (BioGRID) [PMID 32203420]; ARHGAP24 (BioGRID) [PMID 32203420, 36168627]; ARHGAP36 (BioGRID) [PMID 32203420]; ARHGDIA (BioGRID) [PMID 28302793]; ARHGEF26 (BioGRID) [PMID 32203420]; ARIH2 (BioGRID) [PMID 31253590]; ARL6IP4 (IntAct/BioGRID) [PMID 25416956]; ARMC5 (BioGRID) [PMID 35687106]; ARPC3 (BioGRID) [PMID 28302793]; ARPC4 (BioGRID) [PMID 28302793]; ASNS (BioGRID) [PMID 28302793]; ASS1 (BioGRID) [PMID 28302793].
RBM39 interacts with ATF1 (BioGRID) [PMID 29884807]; ATF2 (BIND) [PMID 15546613]; ATP1A1 (BioGRID) [PMID 28302793]; ATP5F1A (BioGRID) [PMID 28302793]; ATP5F1B (BioGRID) [PMID 28302793]; ATP5ME (BioGRID) [PMID 28302793]; ATRX (BioGRID) [PMID 34162889]; ATXN2 (BioGRID) [PMID 28302793]; ATXN2L (BioGRID) [PMID 28302793]; BANF1 (BioGRID) [PMID 28302793]; BANP (IntAct/BioGRID) [PMID 25416956]; BAP1 (BioGRID) [PMID 35446349]; BARD1 (BioGRID) [PMID 22990118]; BCAR1 (IntAct) [PMID 28007913]; BCAS2 (BioGRID) [PMID 22939629, 35271311]; BCKDK (BioGRID) [PMID 35271311]; BCLAF1 (BioGRID) [PMID 28302793, 35271311]; BHLHA15 (BioGRID) [PMID 33961781]; BIRC3 (BioGRID) [PMID 30948266]; BMI1 (IntAct) [PMID 34316702]; BMP4 (BioGRID) [PMID 27684187]; BOLA2 (BioGRID) [PMID 28302793]; BOLA2B (BioGRID) [PMID 28302793]; BRD4 (BioGRID) [PMID 30554943, 31239290]; BRD7 (BioGRID) [PMID 30940648].
RBM39 interacts with BRIX1 (BioGRID) [PMID 28302793]; BTRC (BioGRID) [PMID 36199071]; BUD31 (BioGRID) [PMID 35271311]; BYSL (BioGRID) [PMID 35271311]; C1QBP (BioGRID) [PMID 28302793]; CAAP1 (BioGRID) [PMID 35271311]; CAD (BioGRID) [PMID 28302793]; CALU (BioGRID) [PMID 28302793]; CAND1 (IntAct/BioGRID) [PMID 21145461, 28302793]; CANX (BioGRID) [PMID 28302793]; CAPZA1 (BioGRID) [PMID 28302793]; CAPZA2 (BioGRID) [PMID 28302793]; CAPZB (BioGRID) [PMID 28302793]; CASC3 (BioGRID) [PMID 28302793]; CBX3 (BioGRID) [PMID 28302793]; CCAR1 (BioGRID) [PMID 35271311]; CCAR2 (BioGRID) [PMID 28302793, 32152128]; CCDC12 (BioGRID) [PMID 35271311]; CCDC124 (BioGRID) [PMID 35271311]; CCDC14 (BioGRID) [PMID 34079125]; CCNF (BioGRID) [PMID 36114006]; CCP110 (IntAct) [PMID 35709258]; CCT2 (BioGRID) [PMID 28302793]; CCT3 (BioGRID) [PMID 28302793]; CCT5 (BioGRID) [PMID 28302793].
RBM39 interacts with CCT6A (BioGRID) [PMID 28302793]; CCT7 (BioGRID) [PMID 28302793]; CCT8 (BioGRID) [PMID 28302793]; CD2BP2 (BioGRID) [PMID 35271311]; CDC40 (BioGRID) [PMID 28302793, 35271311]; CDC42 (BioGRID) [PMID 28302793, 31478661]; CDC5L (IntAct/BioGRID) [PMID 20467437, 26344197, 28302793, 35271311, 35831314]; CDK12 (BioGRID) [PMID 16051665]; CDK9 (BioGRID) [PMID 17643375]; CELF1 (BioGRID) [PMID 28302793]; CEP135 (IntAct) [PMID 35709258]; CEP63 (IntAct) [PMID 35709258]; CFL1 (BioGRID) [PMID 28302793]; CFTR (IntAct) [PMID 29924966, 31324722, 36012204]; CHCHD1 (BioGRID) [PMID 35271311]; CHD3 (BioGRID) [PMID 28302793, 28977666]; CHD4 (BioGRID) [PMID 28977666]; CHERP (IntAct/BioGRID) [PMID 22365833]; CHTOP (BioGRID) [PMID 28302793, 35271311]; CIC (BioGRID) [PMID 29844126]; CIT (BioGRID) [PMID 31586073]; CKB (BioGRID) [PMID 28302793]; CKMT1A (BioGRID) [PMID 28302793]; CKMT1B (BioGRID) [PMID 28302793]; CLIC1 (BioGRID) [PMID 28302793].
RBM39 interacts with CLK1 (BioGRID) [PMID 26167880, 28302793]; CLK2 (IntAct/BioGRID) [PMID 23602568, 25416956, 32296183]; CLK3 (BioGRID) [PMID 28302793]; CLTC (BioGRID) [PMID 28302793]; CLUAP1 (BioGRID) [PMID 29615496]; CMTR1 (BioGRID) [PMID 30320910]; COIL (BioGRID) [PMID 28302793]; COP1 (BioGRID) [PMID 37689310]; COPB1 (BioGRID) [PMID 28302793]; COPB2 (BioGRID) [PMID 28302793]; COPS4 (BioGRID) [PMID 35831314]; COPS5 (IntAct/BioGRID) [PMID 21145461, 35831314]; CORO2B (BioGRID) [PMID 28302793]; COX4I1 (BioGRID) [PMID 28302793]; CPSF2 (BioGRID) [PMID 28302793]; CPSF3 (BioGRID) [PMID 28302793]; CPSF6 (BioGRID) [PMID 28302793]; CRBN (BioGRID) [PMID 26990986]; CREBBP (BIND) [PMID 15616580]; CRMP1 (BioGRID) [PMID 28302793]; CRNKL1 (BioGRID) [PMID 28302793, 35271311]; CS (BioGRID) [PMID 28302793]; CSE1L (BioGRID) [PMID 28302793]; CSNK2A1 (IntAct/BioGRID) [PMID 32296183]; CSNK2A2 (BioGRID) [PMID 35271311].
RBM39 interacts with CSNK2B (IntAct/BioGRID) [PMID 32296183, 35271311]; CTNNB1 (IntAct/BioGRID) [PMID 20195357, 27684187]; CTNNBL1 (BioGRID) [PMID 21385873, 35271311]; CTPS1 (BioGRID) [PMID 28302793]; CTTN (BioGRID) [PMID 28302793]; CUL1 (IntAct/BioGRID) [PMID 21145461]; CUL3 (IntAct/BioGRID) [PMID 21145461, 35563538]; CUL4A (BioGRID) [PMID 28302793]; CUL4B (BioGRID) [PMID 28225217, 28302793]; CUL7 (BioGRID) [PMID 24711643]; CWC15 (BioGRID) [PMID 35271311]; CWC22 (BioGRID) [PMID 28302793]; CYRIB (BioGRID) [PMID 28302793]; DAP3 (BioGRID) [PMID 28302793, 35271311]; DARS1-AS1 (BioGRID) [PMID 31289203]; DAZAP1 (BioGRID) [PMID 28302793]; DBN1 (BioGRID) [PMID 28302793]; DCAF12 (BioGRID) [PMID 37689310]; DCAF15 (BioGRID) [PMID 28302793, 31452512]; DCTN2 (BioGRID) [PMID 28302793]; DDA1 (BioGRID) [PMID 28302793]; DDB1 (BioGRID) [PMID 28302793]; DDRGK1 (BioGRID) [PMID 32807901]; DDX1 (BioGRID) [PMID 28302793]; DDX17 (BioGRID) [PMID 28302793].
RBM39 interacts with DDX20 (BioGRID) [PMID 35271311]; DDX21 (BioGRID) [PMID 22939629, 28302793, 35271311]; DDX23 (BioGRID) [PMID 28302793, 34079125, 35271311]; DDX24 (BioGRID) [PMID 28302793]; DDX39A (BioGRID) [PMID 28302793]; DDX39B (BioGRID/HPRD) [PMID 14667819, 28302793, 35271311]; DDX3X (BioGRID) [PMID 22939629]; DDX41 (IntAct) [PMID 25920683]; DDX42 (BioGRID) [PMID 28302793, 35271311]; DDX5 (BioGRID) [PMID 28302793, 35271311]; DDX50 (BioGRID) [PMID 28302793]; DDX52 (BioGRID) [PMID 28302793]; DDX6 (BioGRID) [PMID 28302793]; DES (BioGRID) [PMID 28302793]; DHX15 (BioGRID) [PMID 28302793, 35271311]; DHX30 (BioGRID) [PMID 28302793, 35271311]; DHX36 (BioGRID) [PMID 28302793]; DHX38 (BioGRID) [PMID 28302793]; DHX40 (BioGRID) [PMID 28302793]; DHX8 (BioGRID) [PMID 28302793]; DHX9 (BioGRID) [PMID 28302793, 35271311]; DIABLO (BioGRID) [PMID 28302793]; DIS3 (BioGRID) [PMID 28302793]; DLAT (BioGRID) [PMID 28302793]; DLST (BioGRID) [PMID 28302793].
RBM39 interacts with DNAJA1 (BioGRID) [PMID 28302793]; DNAJB11 (BioGRID) [PMID 28302793]; DNAJB3 (BioGRID) [PMID 28302793]; DNAJC8 (BioGRID) [PMID 35271311]; DNAJC9 (BioGRID) [PMID 28302793]; DOT1L (BioGRID) [PMID 35850772]; DROSHA (BioGRID) [PMID 28302793]; DVL3 (IntAct/BioGRID) [PMID 32296183]; DYNC1H1 (BioGRID) [PMID 28302793]; DYNLL1 (BioGRID) [PMID 28302793]; DYRK1A (BioGRID) [PMID 30773093]; E2F1 (BIND) [PMID 10766737, 11799067]; E2F2 (BIND) [PMID 10766737]; E2F3 (BIND) [PMID 10766737]; E2F4 (BIND/BioGRID) [PMID 10766737, 11799067, 15525513, 15782160, 35253629]; EBNA1BP2 (BioGRID) [PMID 28302793]; ECH1 (BioGRID) [PMID 28302793]; EED (BioGRID) [PMID 24457600]; EEF1A1 (BioGRID) [PMID 28302793]; EEF1B2 (BioGRID) [PMID 28302793]; EEF1D (BioGRID) [PMID 28302793]; EEF1G (BioGRID) [PMID 28302793]; EEF2 (BioGRID) [PMID 28302793]; EFHD2 (BioGRID) [PMID 28302793]; EFTUD2 (BioGRID) [PMID 28302793, 28515276, 35271311].
RBM39 interacts with EGFR (BioGRID) [PMID 28065597]; EHHADH (BioGRID) [PMID 28302793]; EIF2S1 (BioGRID) [PMID 28302793]; EIF2S2 (BioGRID) [PMID 35271311]; EIF2S3 (BioGRID) [PMID 35271311]; EIF3A (BioGRID) [PMID 28302793]; EIF3B (BioGRID) [PMID 28302793]; EIF3C (BioGRID) [PMID 28302793]; EIF3D (BioGRID) [PMID 28302793]; EIF3E (BioGRID) [PMID 28302793]; EIF3F (BioGRID) [PMID 28302793]; EIF3G (BioGRID) [PMID 28302793]; EIF3H (BioGRID) [PMID 28302793, 32269044]; EIF3I (BioGRID) [PMID 28302793]; EIF3J (BioGRID) [PMID 35271311]; EIF3K (BioGRID) [PMID 35271311]; EIF3L (BioGRID) [PMID 28302793]; EIF3M (BioGRID) [PMID 35271311]; EIF4A1 (BioGRID) [PMID 28302793]; EIF4A3 (IntAct/BioGRID) [PMID 23084401, 28302793, 35271311]; EIF4B (BioGRID) [PMID 28302793]; EIF4G1 (BioGRID) [PMID 28302793]; EIF6 (BioGRID) [PMID 28302793]; ELAVL1 (BioGRID) [PMID 28302793, 35271311]; ELAVL2 (BioGRID) [PMID 28302793].
RBM39 interacts with ELAVL3 (BioGRID) [PMID 28302793]; ELP3 (BIND) [PMID 15616580]; ENO1 (BioGRID) [PMID 28302793]; EP300 (BioGRID) [PMID 30110629, 33742100]; EPRS1 (BioGRID) [PMID 28302793]; ERBB2 (BIND) [PMID 15380516]; ERH (BioGRID) [PMID 28302793, 35271311]; ESR1 (IntAct/BioGRID/HPRD) [PMID 11704680, 15694343, 21182205, 33731348]; ESR2 (BioGRID/HPRD) [PMID 11704680]; ETFA (BioGRID) [PMID 28302793]; EZH2 (BioGRID) [PMID 24457600, 36517590]; EZR (BioGRID) [PMID 28302793]; FAM120A (BioGRID) [PMID 28302793]; FAM120C (BioGRID) [PMID 28302793]; FAM200A (IntAct/BioGRID) [PMID 25416956]; FARSA (BioGRID) [PMID 28302793]; FASN (BioGRID) [PMID 28302793]; FBL (BioGRID) [PMID 28302793]; FBP1 (BioGRID) [PMID 32041737]; FBXO7 (BioGRID) [PMID 27503909]; FBXW7 (BioGRID) [PMID 29346117, 33658012]; FEN1 (BioGRID) [PMID 28302793]; FLNA (BioGRID) [PMID 22939629, 28302793]; FMR1 (BioGRID) [PMID 28302793]; FNBP4 (BioGRID) [PMID 35271311].
RBM39 interacts with FOLR1 (BioGRID) [PMID 34185411]; FOXC1 (BioGRID) [PMID 34551306]; FUBP1 (BioGRID) [PMID 28302793]; FUBP3 (BioGRID) [PMID 28302793]; FUS (BioGRID) [PMID 29884807]; FXR1 (BioGRID) [PMID 28302793]; FXR2 (BioGRID) [PMID 28302793]; FYTTD1 (BioGRID) [PMID 28302793, 35271311]; FZR1 (BioGRID) [PMID 33306668]; G3BP2 (BioGRID) [PMID 28302793]; GABARAP (IntAct) [PMID 20562859]; GABARAPL1 (IntAct) [PMID 20562859]; GABARAPL2 (IntAct) [PMID 20562859]; GAPDH (BioGRID) [PMID 28302793]; GAPDHS (BioGRID) [PMID 28302793]; GARS1 (BioGRID) [PMID 28302793]; GCN1 (BioGRID) [PMID 28302793]; GDI1 (BioGRID) [PMID 28302793]; GDI2 (BioGRID) [PMID 28302793]; GEMIN4 (BioGRID) [PMID 35271311]; GEMIN5 (BioGRID) [PMID 35271311]; GLDC (BioGRID) [PMID 34244482]; GLUD1 (BioGRID) [PMID 28302793]; GMPS (BioGRID) [PMID 28302793]; GNB1 (BioGRID) [PMID 28302793].
RBM39 interacts with GNL3 (BioGRID) [PMID 28302793]; GOLGA2 (IntAct/BioGRID) [PMID 25416956]; GOT1 (BioGRID) [PMID 28302793]; GOT2 (BioGRID) [PMID 28302793]; GPATCH1 (BioGRID) [PMID 22939629]; GPATCH11 (BioGRID) [PMID 35271311]; GPATCH8 (BioGRID) [PMID 28302793]; GPI (BioGRID) [PMID 28302793]; GRB10 (IntAct/BioGRID) [PMID 31980649]; GRSF1 (BioGRID) [PMID 32877691]; GSN (BioGRID) [PMID 28302793]; GTPBP4 (BioGRID) [PMID 35271311]; H1-1 (BioGRID) [PMID 28302793]; H1-10 (BioGRID) [PMID 28302793]; H1-2 (BioGRID) [PMID 18258596, 28302793]; H1-4 (BioGRID) [PMID 28302793]; H2AC1 (BioGRID) [PMID 28302793]; H2AC4 (BioGRID) [PMID 28302793]; H2AC7 (BioGRID) [PMID 28302793]; H2AC8 (BioGRID) [PMID 28302793]; H2AZ2 (BioGRID) [PMID 28302793]; H2BC1 (BioGRID) [PMID 28302793]; H2BC3 (BioGRID) [PMID 28302793]; H2BC5 (BioGRID) [PMID 28302793]; H3-3A (BIND) [PMID 15616580].
RBM39 interacts with H3-3B (BIND) [PMID 15616580]; H3-4 (BioGRID) [PMID 28302793]; H4C1 (BioGRID) [PMID 28302793, 30804502]; H4C11 (BioGRID) [PMID 28302793, 30804502]; H4C12 (BioGRID) [PMID 28302793, 30804502]; H4C13 (BioGRID) [PMID 28302793, 30804502]; H4C14 (BioGRID) [PMID 28302793, 30804502]; H4C15 (BioGRID) [PMID 28302793, 30804502]; H4C16 (BioGRID) [PMID 28302793, 30804502]; H4C2 (BioGRID) [PMID 28302793, 30804502]; H4C3 (BioGRID) [PMID 28302793, 30804502]; H4C4 (BioGRID) [PMID 28302793, 30804502]; H4C5 (BioGRID) [PMID 28302793, 30804502]; H4C6 (BioGRID) [PMID 28302793, 30804502]; H4C8 (BioGRID) [PMID 28302793, 30804502]; H4C9 (BioGRID) [PMID 28302793, 30804502]; HACD3 (BioGRID) [PMID 28302793]; HADHA (BioGRID) [PMID 28302793]; HADHB (BioGRID) [PMID 28302793]; HAT1 (BioGRID) [PMID 28302793]; HDAC1 (BioGRID) [PMID 28302793]; HDAC5 (BioGRID) [PMID 21081666]; HDAC6 (BioGRID) [PMID 35676659]; HDGF (IntAct/BioGRID) [PMID 21907836]; HEATR1 (BioGRID) [PMID 28302793].
RBM39 interacts with HECTD1 (BioGRID) [PMID 29511261]; HERC2 (BioGRID) [PMID 29511261]; HLA-A (BioGRID) [PMID 28302793]; HMGB1 (IntAct/BioGRID) [PMID 29721183]; HMGB3 (BioGRID) [PMID 28302793]; HNF4A (BIND) [PMID 14988562]; HNRNPA0 (BioGRID) [PMID 28302793, 35271311]; HNRNPA1 (BioGRID) [PMID 17643375, 28302793, 35271311]; HNRNPA1L2 (BioGRID) [PMID 28302793]; HNRNPA2B1 (BioGRID) [PMID 28302793, 35271311]; HNRNPA3 (BioGRID) [PMID 28302793, 35271311]; HNRNPAB (BioGRID) [PMID 28302793, 35271311]; HNRNPC (BioGRID) [PMID 28302793, 35271311]; HNRNPCL3 (BioGRID) [PMID 28302793]; HNRNPD (BioGRID) [PMID 28302793]; HNRNPDL (BioGRID) [PMID 28302793, 35271311]; HNRNPF (BioGRID) [PMID 28302793]; HNRNPH1 (BioGRID) [PMID 28302793]; HNRNPH2 (IntAct/BioGRID) [PMID 22365833, 28302793]; HNRNPH3 (BioGRID) [PMID 28302793]; HNRNPK (BioGRID) [PMID 28302793]; HNRNPL (BioGRID) [PMID 28302793, 28611215, 35271311]; HNRNPM (BioGRID) [PMID 28302793]; HNRNPR (BioGRID) [PMID 28302793, 35271311]; HNRNPU (BioGRID) [PMID 16051665, 22939629, 28302793, 35271311].
RBM39 interacts with HNRNPUL1 (BioGRID) [PMID 28302793]; HNRNPUL2 (BioGRID) [PMID 28302793, 35271311]; HOMEZ (IntAct/BioGRID) [PMID 25416956]; HP1BP3 (BioGRID) [PMID 28302793]; HPRT1 (BioGRID) [PMID 28302793]; HSD17B10 (BioGRID) [PMID 28302793]; HSD17B4 (BioGRID) [PMID 28302793]; HSP90AA1 (BioGRID) [PMID 28302793]; HSP90AB1 (BioGRID) [PMID 28302793]; HSP90AB2P (BioGRID) [PMID 28302793]; HSP90B1 (BioGRID) [PMID 28302793]; HSPA1A (BioGRID) [PMID 28302793, 32687490]; HSPA1B (BioGRID) [PMID 28302793, 32687490]; HSPA1L (BioGRID) [PMID 28302793]; HSPA2 (BioGRID) [PMID 28302793]; HSPA4 (BioGRID) [PMID 28302793]; HSPA5 (BioGRID) [PMID 28302793]; HSPA7 (BioGRID) [PMID 28302793, 32687490]; HSPA8 (BioGRID) [PMID 28302793, 32687490]; HSPA9 (BioGRID) [PMID 28302793]; HSPB1 (IntAct/BioGRID) [PMID 25277244, 28302793]; HSPBP1 (BioGRID) [PMID 28302793]; HSPD1 (BioGRID) [PMID 28302793]; HSPH1 (BioGRID) [PMID 28302793]; HYOU1 (BioGRID) [PMID 28302793].
RBM39 interacts with IARS1 (BioGRID) [PMID 28302793]; IDH3A (BioGRID) [PMID 28302793]; IFI16 (BioGRID) [PMID 31665637]; IFI35 (BIND) [PMID 15380516]; IGF2BP1 (BioGRID) [PMID 28302793]; IGF2BP2 (BioGRID) [PMID 28302793]; IGF2BP3 (BioGRID) [PMID 28302793]; IK (BioGRID) [PMID 28302793]; ILF2 (BioGRID) [PMID 28302793]; ILF3 (BioGRID) [PMID 22939629, 28302793]; IMPDH2 (BioGRID) [PMID 28302793]; INA (BioGRID) [PMID 28302793]; INO80B (IntAct/BioGRID) [PMID 28561026, 32296183]; IPO8 (BioGRID) [PMID 28302793]; IRF2BP2 (BioGRID) [PMID 16051665]; IRF2BPL (BioGRID) [PMID 16051665]; ISY1 (BioGRID) [PMID 28302793, 35271311]; ITFG1 (BioGRID) [PMID 25437307]; JMJD6 (IntAct/BioGRID) [PMID 24498420, 28302793, 28514442, 33961781]; JUN (BIND/IntAct/BioGRID/HPRD) [PMID 11704680, 15546613, 25609649]; KCTD10 (BioGRID) [PMID 31280863]; KDM1A (BioGRID) [PMID 28302793]; KHDC4 (IntAct/BioGRID) [PMID 25416956, 26871637]; KHDRBS1 (BioGRID) [PMID 28302793]; KHDRBS2 (BioGRID) [PMID 17643375].
RBM39 interacts with KHSRP (BioGRID) [PMID 28302793]; KIN (BioGRID) [PMID 24140279]; KLHL30-AS1 (BioGRID) [PMID 28302793]; KMT2E (BioGRID) [PMID 26678539]; KPNA2 (BioGRID) [PMID 28302793]; KPNB1 (BioGRID) [PMID 28302793]; KRAS (BioGRID) [PMID 27684187]; KRR1 (BioGRID) [PMID 28302793]; KRTAP12-2 (IntAct/BioGRID) [PMID 25416956]; L3MBTL1 (IntAct/BioGRID) [PMID 27705803]; LAMP2 (IntAct/BioGRID) [PMID 28302793, 32814053]; LAP3 (IntAct/BioGRID) [PMID 26496610]; LARP1 (BioGRID) [PMID 28302793, 35271311]; LARP1B (BioGRID) [PMID 28302793]; LARP4 (BioGRID) [PMID 28302793]; LARP7 (BioGRID) [PMID 26725010, 29845934]; LAS1L (BioGRID) [PMID 28302793]; LDHA (BioGRID) [PMID 28302793]; LDHB (BioGRID) [PMID 28302793]; LIMA1 (BioGRID) [PMID 28302793]; LIN28A (BioGRID) [PMID 33961781]; LMNA (BioGRID) [PMID 28302793]; LMNB1 (BioGRID) [PMID 28302793]; LRRK2 (IntAct) [PMID 24725412, 31046837]; LSM12 (BioGRID) [PMID 28302793].
RBM39 interacts with LSM2 (BioGRID) [PMID 28302793, 35271311]; LSM3 (BioGRID) [PMID 28302793]; LSM4 (BioGRID) [PMID 35271311]; LSM6 (BioGRID) [PMID 28302793, 35271311]; LSM8 (BioGRID) [PMID 28302793]; LTA4H (BioGRID) [PMID 28302793]; LTV1 (BioGRID) [PMID 35271311]; LUC7L2 (BioGRID) [PMID 16051665]; MACROH2A1 (BioGRID) [PMID 28242625, 28302793]; MACROH2A2 (BioGRID) [PMID 28302793]; MAD2L1 (BioGRID) [PMID 28302793]; MADD (BioGRID) [PMID 28302793]; MAFB (BioGRID) [PMID 31822558]; MAGEA1 (BioGRID) [PMID 28302793]; MAGEA10 (BioGRID) [PMID 28302793]; MAGED1 (BioGRID) [PMID 28302793]; MAGED2 (BioGRID) [PMID 28302793]; MAGOH (IntAct/BioGRID) [PMID 23084401, 35271311]; MAGOHB (BioGRID) [PMID 28302793]; MAK16 (BioGRID) [PMID 28302793]; MALAT1 (BioGRID) [PMID 28973437]; MAP1B (BioGRID) [PMID 28302793]; MAP1LC3B (IntAct/BioGRID) [PMID 20562859, 31006538]; MAP7D1 (BioGRID) [PMID 28302793]; MAPT (IntAct) [PMID 35063084].
RBM39 interacts with MARS1 (BioGRID) [PMID 28302793]; MAT2A (BioGRID) [PMID 28302793]; MATR3 (BioGRID) [PMID 28302793]; MAX (BIND) [PMID 12808131]; MBNL1 (BioGRID) [PMID 28302793]; MCM2 (BioGRID) [PMID 28302793]; MCM3 (BioGRID) [PMID 28302793]; MCM4 (BioGRID) [PMID 28302793]; MCM5 (BioGRID) [PMID 28302793]; MCM6 (BioGRID) [PMID 28302793]; MCM7 (IntAct/BioGRID) [PMID 23764002, 28302793]; MCPH1 (BioGRID) [PMID 29150431]; MDC1 (BioGRID) [PMID 22990118]; MDH1 (BioGRID) [PMID 28302793]; MDH2 (BioGRID) [PMID 28302793]; MECOM (BioGRID) [PMID 30462309]; MED10 (IntAct) [PMID 15175163]; MED19 (IntAct) [PMID 15175163]; MED29 (IntAct) [PMID 15175163]; MED9 (BioGRID) [PMID 27684187]; MEPCE (BioGRID) [PMID 29845934]; MFAP1 (BioGRID) [PMID 28302793, 35271311]; MKI67 (BioGRID) [PMID 28302793]; MLX (IntAct/BioGRID) [PMID 25416956]; MME (IntAct/BioGRID) [PMID 17342744].
RBM39 interacts with MMS19 (BioGRID) [PMID 28302793]; MOV10 (BioGRID) [PMID 28302793]; MRPL11 (BioGRID) [PMID 28302793]; MRPL39 (BioGRID) [PMID 28302793]; MRPS10 (BioGRID) [PMID 35271311]; MRPS11 (BioGRID) [PMID 35271311]; MRPS14 (BioGRID) [PMID 28302793]; MRPS15 (BioGRID) [PMID 35271311]; MRPS17 (BioGRID) [PMID 35271311]; MRPS18B (BioGRID) [PMID 28302793, 35271311]; MRPS22 (BioGRID) [PMID 28302793, 35271311]; MRPS23 (BioGRID) [PMID 35271311]; MRPS24 (BioGRID) [PMID 35271311]; MRPS26 (BioGRID) [PMID 35271311]; MRPS27 (BioGRID) [PMID 28302793, 35271311]; MRPS28 (BioGRID) [PMID 35271311]; MRPS31 (BioGRID) [PMID 28302793, 35271311]; MRPS34 (BioGRID) [PMID 35271311]; MRPS35 (BioGRID) [PMID 28302793, 35271311]; MRPS7 (BioGRID) [PMID 35271311]; MRPS9 (BioGRID) [PMID 35271311]; MRS2 (BioGRID) [PMID 35271311]; MSI1 (BioGRID) [PMID 28302793]; MSI2 (BioGRID) [PMID 28302793]; MSN (BioGRID) [PMID 28302793].
RBM39 interacts with MTCH2 (BioGRID) [PMID 27684187]; MTHFD1 (BioGRID) [PMID 28302793]; MTNR1A (IntAct/BioGRID) [PMID 26514267]; MTREX (BioGRID) [PMID 28302793]; MYBBP1A (BioGRID) [PMID 28302793]; MYC (BIND/IntAct/BioGRID) [PMID 12808131, 21150319, 29467282, 30415952, 35013218, 36424410]; MYCN (BioGRID) [PMID 35013218]; MYEF2 (BioGRID) [PMID 28302793]; MYH11 (BioGRID) [PMID 28302793]; MYL6B (BioGRID) [PMID 28302793]; N4BP2L2 (BioGRID) [PMID 35271311]; NAA10 (BioGRID) [PMID 28302793]; NAA40 (BioGRID) [PMID 33916271]; NACA (BioGRID) [PMID 28302793]; NAP1L1 (BioGRID) [PMID 28302793, 35271311]; NAP1L4 (BioGRID) [PMID 35271311]; NARS1 (BioGRID) [PMID 28302793]; NCBP1 (IntAct/BioGRID) [PMID 28302793, 32960270, 35271311]; NCBP2 (BioGRID) [PMID 35271311]; NCBP3 (IntAct/BioGRID) [PMID 28302793, 32960270, 35271311]; NCL (BioGRID) [PMID 27049334, 28302793]; NCOA5 (BioGRID) [PMID 28302793]; NCOA6 (HPRD) [PMID 11704680]; NDN (IntAct/BioGRID) [PMID 32529326]; NDUFS3 (BioGRID) [PMID 28302793].
RBM39 interacts with NEK4 (IntAct/BioGRID) [PMID 25798074]; NIFK (BioGRID) [PMID 28302793]; NINL (BioGRID) [PMID 28718761]; NKAP (IntAct/BioGRID) [PMID 22365833]; NKAPD1 (IntAct/BioGRID) [PMID 25416956, 32296183]; NKRF (BioGRID) [PMID 28302793]; NKTR (BioGRID) [PMID 35271311]; NME1 (BioGRID) [PMID 28302793]; NOB1 (BioGRID) [PMID 35271311]; NOL6 (BioGRID) [PMID 28302793]; NONO (BioGRID) [PMID 28302793]; NOP2 (BioGRID) [PMID 28302793]; NOP56 (BioGRID) [PMID 28302793]; NOP58 (BioGRID) [PMID 28302793]; NPM1 (BioGRID) [PMID 28302793]; NR2C1 (BioGRID) [PMID 21670149]; NR2C2 (BioGRID) [PMID 30463901]; NSF (BioGRID) [PMID 28302793]; NSRP1 (BioGRID) [PMID 28302793]; NTRK1 (BioGRID) [PMID 25921289]; NUDC (BioGRID) [PMID 28302793]; NUDT13 (BioGRID) [PMID 28302793]; NUDT21 (BioGRID) [PMID 28302793]; NUFIP2 (BioGRID) [PMID 28302793]; NUMA1 (BioGRID) [PMID 28302793].
RBM39 interacts with NUP43 (BioGRID) [PMID 37689310]; NXF1 (BioGRID) [PMID 22658674]; OBSL1 (BioGRID) [PMID 24711643]; OGT (BioGRID) [PMID 32994395]; P4HA1 (BioGRID) [PMID 35271311]; P4HB (BioGRID) [PMID 28302793]; PA2G4 (BioGRID) [PMID 28302793]; PABPC1 (BioGRID) [PMID 28302793]; PABPC4 (BioGRID) [PMID 28302793]; PABPN1 (BioGRID) [PMID 28302793, 35271311]; PAICS (BioGRID) [PMID 28302793]; PAK4 (IntAct) [PMID 29100370]; PARP1 (BioGRID) [PMID 28302793]; PAXBP1 (BioGRID) [PMID 35271311]; PCBP1 (IntAct/DIP/BioGRID) [PMID 17389360, 27684187, 28302793, 35271311]; PCBP2 (BioGRID) [PMID 28302793, 35271311]; PCBP3 (BioGRID) [PMID 16051665, 28302793]; PCNA (BioGRID) [PMID 28302793]; PCNP (BioGRID) [PMID 35271311]; PDHB (BioGRID) [PMID 28302793]; PDIA6 (BioGRID) [PMID 28302793]; PFN1 (BioGRID) [PMID 28302793]; PGAM1 (BioGRID) [PMID 28302793]; PGD (BioGRID) [PMID 28302793]; PGK1 (BioGRID) [PMID 28302793].
RBM39 interacts with PGR (BIND/BioGRID/HPRD) [PMID 15694343]; PHAX (BioGRID) [PMID 28302793]; PHB1 (BioGRID) [PMID 27025967, 28302793]; PHB2 (BioGRID) [PMID 34079125]; PHC2 (IntAct/BioGRID) [PMID 25416956]; PHF5A (BioGRID) [PMID 35271311]; PHGDH (BioGRID) [PMID 28302793]; PINK1 (BioGRID) [PMID 31300519]; PIP (BioGRID) [PMID 28302793]; PKM (BioGRID) [PMID 28302793]; PLEKHA4 (BioGRID) [PMID 31091453]; PLEKHG4 (IntAct/BioGRID) [PMID 32203420]; PLRG1 (BioGRID) [PMID 22939629, 28302793, 35271311]; PNISR (BioGRID) [PMID 26344197]; PNN (BioGRID) [PMID 16051665, 28302793, 35271311]; PNO1 (BioGRID) [PMID 35271311]; POC5 (IntAct) [PMID 35709258]; POLDIP3 (BioGRID) [PMID 28302793]; POLK (BioGRID) [PMID 35271311]; POLR2A (BIND/BioGRID) [PMID 15899964, 28302793]; POLR2B (BioGRID) [PMID 28302793, 35271311]; POLR2C (BioGRID) [PMID 35271311]; POLR2E (BioGRID) [PMID 35271311]; POU6F2 (IntAct/BioGRID) [PMID 32296183]; PPHLN1 (BioGRID) [PMID 28302793].